Aspidoscelis uniparens: curated Gene Ontology annotations
Source: UniProt-GOA
Evidence codes: ISS sequence or structural similarity

nucleus (cellular component, GO:0005634)
- ESR1 (Estrogen receptor): located in, ISS
